# regulation of autophagy (GO:0010506)

Organism: Mus musculus
Source: miEAA, GO Annotations indirect mature

microRNAs (102):
- mmu-miR-24-3p
- mmu-miR-669c-3p
- mmu-miR-466d-5p
- mmu-miR-466f-3p
- mmu-miR-34b-5p
- mmu-miR-295-3p
- mmu-miR-5126
- mmu-miR-301b-3p
- mmu-miR-466a-5p
- mmu-miR-503-5p
- mmu-miR-1904
- mmu-miR-876-5p
- mmu-miR-370-3p
- mmu-miR-1187
- mmu-miR-1264-3p
- mmu-miR-362-5p
- mmu-miR-466q
- mmu-miR-5125
- mmu-miR-125a-5p
- mmu-miR-29b-3p
- mmu-miR-3099-3p
- mmu-miR-449a-5p
- mmu-miR-672-3p
- mmu-let-7b-5p
- mmu-miR-19b-3p
- mmu-miR-5113
- mmu-miR-377-3p
- mmu-miR-205-5p
- mmu-miR-466p-5p
- mmu-miR-291a-3p
- mmu-miR-3098-3p
- mmu-miR-1946a
- mmu-miR-758-3p
- mmu-miR-298-5p
- mmu-miR-15a-5p
- mmu-miR-99b-5p
- mmu-miR-466i-5p
- mmu-miR-7b-5p
- mmu-miR-204-5p
- mmu-miR-3105-3p
- mmu-miR-1903
- mmu-miR-542-3p
- mmu-miR-181a-5p
- mmu-miR-136-5p
- mmu-miR-34a-5p
- mmu-miR-666-3p
- mmu-miR-149-5p
- mmu-miR-188-5p
- mmu-miR-346-5p
- mmu-miR-29c-3p
- mmu-miR-770-5p
- mmu-miR-342-3p
- mmu-miR-210-3p
- mmu-miR-302b-3p
- mmu-miR-223-3p
- mmu-miR-302a-3p
- mmu-miR-466l-5p
- mmu-miR-3474
- mmu-miR-466k
- mmu-miR-132-3p
- mmu-miR-1b-5p
- mmu-miR-294-3p
- mmu-miR-709
- mmu-miR-1971
- mmu-miR-497a-5p
- mmu-miR-546
- mmu-miR-690
- mmu-miR-142a-5p
- mmu-miR-3110-5p
- mmu-miR-302d-3p
- mmu-miR-181b-5p
- mmu-miR-1897-3p
- mmu-miR-16-5p
- mmu-miR-329-3p
- mmu-miR-541-5p
- mmu-miR-17-5p
- mmu-miR-3113-5p
- mmu-miR-590-3p
- mmu-miR-340-5p
- mmu-miR-26a-5p
- mmu-miR-126a-5p
- mmu-miR-429-3p
- mmu-miR-1981-5p
- mmu-miR-466e-5p
- mmu-miR-30e-5p
- mmu-miR-150-5p
- mmu-miR-5127
- mmu-miR-466f-5p
- mmu-miR-9-5p
- mmu-miR-126a-3p
- mmu-miR-124-3p
- mmu-miR-467f
- mmu-miR-105
- mmu-miR-24-2-5p
- mmu-miR-704
- mmu-miR-425-5p
- mmu-miR-362-3p
- mmu-miR-324-3p
- mmu-miR-195a-5p
- mmu-miR-3100-3p
- mmu-miR-351-5p
- mmu-miR-29a-3p
